# MXI1 (MAX interactor 1, dimerization protein)

Organism: Homo sapiens
Source: ChEA3 tissue library, skin
Content: genes co-expressed with the factor in samples of this tissue

Co-expressed genes (299):
ST3GAL6, STX7, HPGD, MREG, MTURN, MFAP3L, RRAGD, MAP3K1, ZNF704, CYP39A1, RAPGEF4, EPS15, UBL3, GPNMB, LONRF1, CPEB2, BCL2, PROS1, PYURF, FCER1A, IGSF11, RPL31, ABCA5, GPR137B, KAT2B,
NSG1, ROPN1B, ATP7A, RMND5A, HOPX, TPRG1, NAB1, NMNAT3, ZC3H12C, BTG1, FEM1B, CREBL2, GPM6B, BCHE, ARL5A, SLC19A2, AADACL2, CIRBP, LRRK2, PLP1, C5orf46, HIPK3, ASAH1, ITM2B, AHCYL2,
GAS7, PCMTD2, SLC2A13, RPL22, STK32A, RAP2A, RPS20, SLC24A5, TANC1, SLC16A10, CLCN3, CELF2, PLEKHF2, QPCT, ITGA9, CLEC2A, MEGF9, FBXW7, TNFRSF19, ARHGAP42, GAN, PNRC1, ZNRF2, CHL1, DMXL1,
EDNRB, SLITRK2, DAPL1, GATM, OSBPL8, VPS36, CDH19, MITF, SORBS1, EGLN1, PARD6G, ITPRID2, NEBL, AFTPH, SGK3, SPTSSB, PERP, ZNF24, SLC44A1, SELENOP, RXRG, GPD1L, C1orf21, SDR16C5, CNTN1,
CLASP2, FAM135A, KRT77, PCDH7, RETREG1, GALNTL6, ST6GALNAC2, DLG2, MAF, MBP, N4BP2L1, MCOLN3, CCL27, MYLIP, RAB11A, IL33, NIPAL1, SCEL, MYO5A, ARAP2, RPS11, KLHL24, KIF13A, MPP7, TMEM106B,
TMEM168, FBXL3, ZBTB10, CTNNBIP1, RP11-386B1.1, LMBRD1, AKAP19, DSG1, PGAP1, ZKSCAN1, PRKAR1A, TAF4B, YPEL2, HLF, AXIN2, PCMTD1, RPL9P8, CHP2, ID4, BTC, GAB1, DEPTOR, CD200R1, HAL, LPAR6,
ETV3, ALX1, CTSO, FOXN2, TIAM1, CD1A, GNG12, RORA, PPM1L, ANK2, MAFB, MLANA, MEF2C, GALNT1, GSTA4, SNCA, LRRC1, TMEM64, LRATD1, BCL11B, APPL1, MAP3K2, CMPK1, ANKS1A, LGALSL,
H3-3A, HIPK1, ZBTB33, ELOVL7, PRKG2, LIPN, SASH1, GRIP1, ZNF106, MUC15, RELCH, UNC93A, SHTN1, TRPM1, SOX6, MBNL2, SRSF8, PDCD4, PIK3CB, ATP6V1B2, PPP1R2, HSPA12A, P2RX7, ELMOD1, LRRC75A,
SESN3, SIAH1, APCDD1, CSTA, MKRN1, OXR1, SMPDL3A, KCTD3, IL37, RCAN3, PAG1, ENDOU, IL20RA, AFF1, SLC49A4, GPR37, ARHGAP12, NDFIP2, EGLN3, CPQ, SP3, GLCE, GPBP1L1, KLF11, NUDT4,
DCT, PTGER3, OTUD7A, P2RY1, FNIP2, TULP4, SLC9C1, KIF21A, STK24, BPIFC, ALDH3A2, NECTIN4, RPL35A, ANKRD46, GRHL2, FRZB, ARHGAP5, LGI4, RPS25, ITM2A, KMT2E, RNF13, CHPT1, KIF13B, EXOC6B,
RPS6, LRCH1, LDLRAD3, RMP64, MARCHF1, NFIB, SAP30L, TET3, LYST, ENDOD1, MBTD1, ABLIM1, FOXO1, HOOK1, ATP6V1A, OTUD1, HOOK3, CLEC2B, TMEM65, P2RY14, AMY2B, SOS2, PPM1A, SLC18B1, SPTBN1,
KLHDC2, RAB14, MFSD6, PLEKHA1, LRRC8B, KLRF2, SPOPL, RPL36A, CCDC50, PTPRJ, NCOA2, NHLRC3, DMD, CD1E, AC025335.1, SCCPDH, MCC, CNTNAP3B, CBX3P7, BTBD16, LANCL1, POLR2M, SERPINA12, RALGAPA1
